# TG(20:2n6/22:0/22:5(7Z,10Z,13Z,16Z,19Z))

Organism: Homo sapiens
Source: Harmonizome dataset HMDB Metabolites of Enzymes
Set type: metabolite
Association: protein-metabolite associations by manual literature curation
Measurement: association by literature curation

Genes (34):
- APOA1 (apolipoprotein A1)
- APOA4 (apolipoprotein A4)
- APOA5 (apolipoprotein A5)
- APOB (apolipoprotein B)
- APOC3 (apolipoprotein C3)
- APOE (apolipoprotein E)
- CD36 (CD36 molecule (CD36 blood group))
- CEL (carboxyl ester lipase)
- CES1 (carboxylesterase 1)
- CETP (cholesteryl ester transfer protein)
- CPT1A (carnitine palmitoyltransferase 1A)
- CPT1B (carnitine palmitoyltransferase 1B)
- CPT2 (carnitine palmitoyltransferase 2)
- DGAT1 (diacylglycerol O-acyltransferase 1)
- DGAT2 (diacylglycerol O-acyltransferase 2)
- LIPA (lipase A, lysosomal acid type)
- LIPC (lipase C, hepatic type)
- LIPE (lipase E, hormone sensitive type)
- LIPF (lipase F, gastric type)
- LIPG (lipase G, endothelial type)
- LPL (lipoprotein lipase)
- MGLL (monoglyceride lipase)
- MOGAT1 (monoacylglycerol O-acyltransferase 1)
- MOGAT2 (monoacylglycerol O-acyltransferase 2)
- MOGAT3 (monoacylglycerol O-acyltransferase 3)
- MTTP (microsomal triglyceride transfer protein)
- P4HB (prolyl 4-hydroxylase subunit beta)
- PLB1 (phospholipase B1)
- PNLIP (pancreatic lipase)
- PNLIPRP1 (pancreatic lipase related protein 1)
- PNLIPRP2 (pancreatic lipase related protein 2 (gene/pseudogene))
- PNPLA3 (patatin like domain 3, 1-acylglycerol-3-phosphate O-acyltransferase)
- PNPLA4 (patatin like domain 4, phospholipase and triacylglycerol lipase)
- SLC27A1 (solute carrier family 27 member 1)

Link: http://www.hmdb.ca/metabolites/HMDB53339
